Organism: Homo sapiens
Source: DSigDB
Evidence: approved drug, ChEMBL activity

Targets (7):
- CYP2D6 (cytochrome P450 family 2 subfamily D member 6 (gene/pseudogene)): AC50 25118.9 nM; AC50 6309.57 nM; Potency 6309.6 nM; Potency 25118.9 nM
- CYP3A4 (cytochrome P450 family 3 subfamily A member 4)
- CYP2C19 (cytochrome P450 family 2 subfamily C member 19)
- DRD1 (dopamine receptor D1): Potency 14125.4 nM
- EHMT2 (euchromatic histone lysine methyltransferase 2): Potency 25118.9 nM
- CYP1A2 (cytochrome P450 family 1 subfamily A member 2)
- CYP2C9 (cytochrome P450 family 2 subfamily C member 9)

Compound: imipramine
